Organism: Homo sapiens
Source: Orphanet rare diseases and associated genes

Associated genes (1):
- TTN (titin): disease-causing germline mutation(s), PMID:17444505 PMID:22238790

Disease: Early-onset myopathy with fatal cardiomyopathy
A rare genetic neuromuscular disease characterized by neonatal or infancy onset of delayed motor development, generalized muscle weakness involving also the facial muscles, pseudohypertrophy of lower limb muscles, and joint contractures, associated with childhood onset of rapidly progressive dilated cardiomyopathy with arrhythmias leading to sudden cardiac death. Muscle biopsy in early childhood shows minicore-like lesions and centralized nuclei, with dystrophic features being more conspicuous in the second decade of life.
Identifier: ORPHA:289377
Parent terms: is a Neuromuscular disease with dilated cardiomyopathy; is a Non-dystrophic myopathy; is a Qualitative or quantitative defects of titin
